Organism: Gallus gallus
Source: Gene Ontology annotations
Aspect: molecular function
Evidence codes: IEA electronic annotation

Genes annotated directly (1):
- GAMT: enables, IEA

GO term: guanidinoacetate N-methyltransferase activity
Catalysis of the reaction: S-adenosyl-L-methionine + guanidinoacetate = S-adenosyl-L-homocysteine + creatine + H+.
Identifier: GO:0030731
Parent terms: is a S-adenosylmethionine-dependent methyltransferase activity
